Organism: Homo sapiens
Source: Rat Genome Database disease ontology annotations
Evidence codes: IEP expression pattern; ISO sequence orthology

Genes annotated directly (1):
- SHH (sonic hedgehog signaling molecule): IEP PMID:24524909; ISO PMID:24524909

Disease: Persistent Cloaca
Developmental anomaly in which the vagina, bladder, and rectum fuse resulting in a common channel. (HP)
Identifier: DOID:9005351
Synonyms: anal and urogenital canal fusion; anal fusion; cloaca malformation
Parent terms: is a Anorectal Malformations
